Organism: Xenopus tropicalis
Source: Alliance of Genome Resources disease annotations
Evidence codes: IEA electronic annotation

Associated genes (1):
- tnf (tumor necrosis factor): marker via orthology, IEA based on TNF (Hsa)

Further genes annotated to more specific terms (21):
adora2a atp13a3 bmpr2 capns1 cav1 fbxo32 fgfr2 il6 kcnk3 mfn1 mfn2 pparg ptgis ryr1 slc6a4 smad9 sox17a sox17b sox17b.2 trim63 vip

Disease: Cor pulmonale
A congestive heart failure that involves a failure of the right side of the heart and is characterized by an enlargement of the right ventricle of the heart as a response to increased resistance or high blood pressure in the lungs.
Identifier: DOID:8515
Synonyms: cardiopulmonary disease; pulmonary heart disease
Parent terms: is a congestive heart failure
Child terms with annotated genes: chronic pulmonary heart disease (21)
